Organism: Mus musculus
Source: Mouse Genome Informatics, Mammalian Phenotype annotations of single-gene genotypes

Genes whose perturbation gives this phenotype (1):
- Sufu (SUFU negative regulator of hedgehog signaling): Sufu<tm1Aeb>/Sufu<tm1Aeb> PMID:16155214

Phenotype: brain aneurysm
a protruding sac within the brain formed by the dilation of the wall of an artery or a vein resulting from a weakening of the vessel wall
Identifier: MP:0010479
Parent terms: is a aneurysm; is a abnormal brain vasculature morphology
